# ligand-gated calcium channel activity

Organism: Arabidopsis thaliana
Source: Gene Ontology annotations
Aspect: molecular function
Evidence codes: IDA direct assay

Enables the transmembrane transfer of a calcium ions by a channel that opens when a specific ligand has been bound by the channel complex or one of its constituent parts.

Genes annotated directly (1):
- CNGC19 (cyclic nucleotide gated channel 19): enables, IDA PMID:31076540

Further genes annotated to more specific terms (1):
GLR3.3

Identifier: GO:0099604
Parent terms: is a calcium channel activity; is a ligand-gated monoatomic cation channel activity
Child terms with annotated genes: glutamate-gated calcium ion channel activity (1)
